# ATP binding

Organism: Dictyostelium discoideum
Source: Gene Ontology annotations
Aspect: molecular function
Evidence codes: IBA biological aspect of ancestor; IC inferred by curator; IDA direct assay; IEA electronic annotation; IGC genomic context; ISS sequence or structural similarity; TAS traceable author statement

Binding to ATP, adenosine 5'-triphosphate, a universally important coenzyme and enzyme regulator.

Genes annotated directly (49):
- abcF1 (ABC transporter-related protein): enables, IEA; IBA; IGC PMID:12456012
- abcF4 (hypothetical protein): enables, IEA; IBA; IGC PMID:12456012
- abcH1 (hypothetical protein): enables, IEA; IGC PMID:12456012
- abcH2 (hypothetical protein): enables, IEA; IGC PMID:12456012
- abcH3 (metallophosphoesterase domain-containing protein): enables, IGC PMID:12456012
- acrA (adenylate cyclase): enables, IC PMID:10556070
- ak1 (Alpha kinase family protein): enables, IC PMID:15987738; IEA
- amdA (AMP deaminase): enables, IC PMID:1916064
- arsA (arsenite transport subunit A): enables, IEA; IGC PMID:12456012
- casK (CK2 family protein kinase): enables, IDA PMID:6323182; IEA
- cdc123 (cell division cycle protein 123): enables, ISS
- cdk1 (CDC2 subfamily protein kinase): enables, IDA PMID:12074548; IEA
- cdk8 (CDK family protein kinase): enables, IC PMID:15196949; IEA
- dgkA (diacylglycerol kinase): enables, IDA PMID:12296770; IDA PMID:16042397
- dhcA (cytoplasmic dynein heavy chain): enables, IDA PMID:15366936; IEA
- dhkA (HisK family protein kinase): enables, TAS PMID:9191038
- drkC (DRK subfamily protein kinase): enables, IC PMID:17664333; IEA
- glkA (GSK family protein kinase): enables, IC PMID:29355521; IEA
- gskA (GSK family protein kinase): enables, IDA PMID:9784196; IEA
- ifkA (GCN2 subfamily protein kinase): enables, IC PMID:12697064; IEA
- ifkB (GCN2 subfamily protein kinase): enables, IC PMID:12697064; IEA
- kif5 (kinesin family member 5): enables, TAS (negatively regulates microtubule binding) PMID:14623897; IEA
- krsA (MST subfamily kinase): enables, IC PMID:16842885; IEA
- mhcA (myosin II heavy chain): enables, IDA PMID:16982629; IDA PMID:4278009; IEA
- mhkA (Alpha kinase family protein): enables, IDA PMID:26260792; IEA
- mhkB (Alpha kinase family protein): enables, IC PMID:11278493; IEA
- mhkC (Alpha kinase family protein): enables, IC; IEA
- mhkD (Alpha kinase family protein): enables, IC; IEA
- myoB (class I myosin): enables, IDA PMID:18089562; IEA
- myoE (class I myosin): enables, IDA PMID:12032065; IDA PMID:16443752; IEA
- myoJ (hypothetical protein): enables, IDA PMID:18650439; IEA
- ndkC-1 (NDP kinase): enables, IDA PMID:2161830
- ndkC-2 (NDP kinase): enables, IDA PMID:2161830
- p2xA (P2X receptor): enables, IDA PMID:17625565
- p2xB (hypothetical protein): enables, IC PMID:19833731
- p2xE (hypothetical protein): enables, IC PMID:19833731
- patA (P-type ATPase): enables, TAS PMID:7499325; IEA
- patB (P-type ATPase): enables, IC PMID:9421912; IEA
- pgkA (calmodulin-binding protein): enables, IBA
- pkaC (PKA family protein kinase): enables, IC PMID:1330484; IEA
- pkbA (AKT family protein kinase): enables, IC PMID:9226449; IEA
- pyk3 (DPYK family protein kinase): enables, IC PMID:8898113; IEA
- pyk4 (CZAK family protein kinase): enables, IC PMID:8898113; IEA
- pyrK (UMP-CMP kinase): enables, IDA PMID:2156849; IDA PMID:8703943; IEA
- sgkA (sphingosine kinase): enables, IDA PMID:15643073
- sgkB (sphingosine kinase): enables, IDA PMID:15643073
- srr (serine racemase): enables, IBA
- thyB (calmodulin-binding protein): enables, IC PMID:15883042; IEA
- tra1 (PIKK family protein kinase): enables, ISS

Genes annotated directly: enables, IEA (657):
psmC2, cak1-2, abcA3, DDB_G0278665, DDB_G0276527, abcG17-1, DDB_G0293678, DDB_G0267638, valS1, DDB_G0283065, DDB_G0295843, mrkB, DDB_G0280705, dhx35, DDB_G0278909, DDB_G0268876, abcG6, abcA2, abcB5, mmetS, abcC2, pckA, DDB_G0287811, pex6, abcG12,
DDB_G0283397, erkA, DDB_G0282215, DDB_G0283337, arkA, qkgA-2, DDB_G0291842, helB1, DDB_G0288795, DDB_G0288265, leuS, DDB_G0271052, rfc4, DDB_G0273053, ddx51, DDB_G0293672, mtyrS, DDB_G0268656, mrkA, abcG7, DDB_G0283301, abcA11, abcB4, blm, DDB_G0281745,
clp1, abcG8, gdt1, DDB_G0272797, DDB_G0278955, irlB-1, DDB_G0280855, splB, kxcA, DDB_G0292734, abcB2, rvb2, abcG14, pats1, mkcC, DDB_G0280091, fnkA, smc4, tifA, mhsp70, ddx55, ndrD, repB, kif2, roco5,
DDB_G0272777, DDB_G0269590, DDB_G0282963, DDB_G0271726, nat10, DDB_G0293032, DDB_G0283927, pyr1-3, adkB, helE, lig1, DDB_G0284849, tagC, ercc6, samkB, DDB_G0286481, dhx33, lig3, DDB_G0279405, kif6, DDB_G0285709, ino80, DDB_G0273139, DDB_G0277307, samkC,
abcC15, udkA, DDB_G0273093, ddx49, spkA-1, abcC3, irlB-2, DDB_G0268550, ddx3, DDB_G0284605, abcG24, DDB_G0291918, DDB_G0282959, DDB_G0272092, abcF3, DDB_G0287171, DDB_G0277989, DDB_G0275109, aspS2, msh4, pkaD, fray2, rfc1, vps15, atp7a,
DDB_G0282429, rrpA, asnS1, dhx8, abcB3, DDB_G0286997, folC, DDB_G0292666, nvl, shkC, kinX, mccA, DDB_G0272158, scy1, DDB_G0293982, thrS2, DDB_G0281401, DDB_G0280461, dhkG, gdt2, DDB_G0280133, ddx1, DDB_G0278521, gdt4, orcA,
DDB_G0288147, wrn, pif1, adkA, metS, upf1, DDB_G0267546, isw, DDB_G0282417, mleuS, cct7, abcG9, svkA, abcB7, DDB_G0278535, DDB_G0289199, DDB_G0293388, dst3, mrkC, dst2, ileS, atp5b, DDB_G0292190, DDB_G0285287, abcC14,
lysS, mps1, yakA, myoF, ascc3l, rcaA, abcC10, DDB_G0286627, sky1, hspA, accA, DDB_G0279111, DG1080, DDB_G0291568, DDB_G0286841, dst1, DDB_G0291029, scsB, cct8, DDB_G0276253, pakC, pfkA, myoK, bcs1lA, proS,
DDB_G0281523, rad54, DDB_G0278509, DDB_G0274821, aurK, abcG16, DDB_G0291664, myoG, krsB, DDB_G0284247, roco10, myoD, DDB_G0288873, roco9, tagD, erkB, pkgA, mhisS, DDB_G0275535, mkcF, ddx41, DDB_G0291314, mcm2, pdkB, DDB_G0291406,
selD, DDB_G0293184, abkA, irlD, DDB_G0290401, tagA, mcm4, nek2, rpkA, DDB_G0282313, DDB_G0271550, cysS, mekA, dhx57, nubpl, asnS2, fray1, nubp1, DDB_G0286891, roco11, cct6, pkgC, abcH4, pccA, DDB_G0274067,
DDB_G0271682, nek4, DDB_G0278901, fnkD-2, DDB_G0291516, PIPkinA, DDB_G0282241, DDB_G0274613, hspE-2, rio2, DDB_G0274075, DDB_G0280111, DDB_G0267556, cct4, plk, DDB_G0284029, DDB_G0270146, hspH, kxcB, zakA, ddx27, DDB_G0290547, kif7, dtymk, argS1,
metK, kif9, abcC13, serS, DDB_G0275057, phg2, DDB_G0279719, valS2, abcA6, ifkC, DDB_G0267514, cct2, ionA, abcG17-2, repD, gluS, shkB, vps4, purC/E, purD, DDB_G0268212, DDB_G0292624, fhkB, DDB_G0281875, DDB_G0284881,
sgkC, rbsk, fnkC, DDB_G0275871, DDB_G0280559, recA, DDB_G0283821, mkcD, pdkA, mserS, vatB, abcA10, qkgA-1, DDB_G0276169, pakD, DDB_G0278435, mcm6, shkD, DDB_G0272082, DDB_G0278937, abcG11, ddx17, DDB_G0268758, DDB_G0292550, DDB_G0281331,
DDB_G0290471, drkB, abcA4, kif11, tyrS, hspB, kif4, DDB_G0268066, roco6, mcm7, prpf4B, dhx37, DDB_G0293064, DDB_G0277071, abcA7, DDB_G0288209, DDB_G0277165, top2, abcC6, abcB6, DDB_G0271402, kinY, cdk10, abcB1, DDB_G0272254,
mtrpS, atp9b, abcA8, kif8, cdk7, DDB_G0293276, abcG18, rio1, DDB_G0284767, DDB_G0292350, DDB_G0268078, uap56, DDB_G0277449, bcs1lB, DDB_G0268902, DDB_G0290857, dhx15, kif13, mlkA, DDB_G0291133, DDB_G0268810, helC, DDB_G0276461, helA, DDB_G0276375,
ubcC, DDB_G0292354, ireA, ITPK1, DDB_G0272638, mgluS, DDB_G0273813, shkE, DDB_G0276181, ddx42, cdk5, mpheS, rfc5, dst4, mdn1, DDB_G0277211, DDB_G0273675, DDB_G0274901, DDB_G0284249, dyrk2, snfA, pan3, dhx16, aspS1, udkC,
DDB_G0267686, DDB_G0272384, DDB_G0281541, mcm5, abcG21, DDB_G0267924, myoH, ddx20, DDB_G0276541, DDB_G0288351, kif10, nubp2, DDB_G0290859, gbpC, abcA1, DDB_G0274841, gdt6, mkkA, ddx5, DDB_G0280557, DDB_G0281527, trpS, BRIP1, irlF-1, DDB_G0292914,
DDB_G0271538, fnkB, abcG23, mcysS, DDB_G0292010, msh1, irlE, DDB_G0291199, dgk, fnkD-1, DDB_G0269736, DDB_G0286115, ctaA, abcG3, DDB_G0280131, psmC3, scsC, DDB_G0275633, DDB_G0293746, argS2, fhkA, mproS, DDB_G0293120, shkA, pip5k3,
rckA, DDB_G0268642, DDB_G0277539, DDB_G0280913, DDB_G0271296, ddx47, ddx10, sepA, DDB_G0286465, cct3, xrcc3, pheSB, pheSA, pXi, abcG10, DDB_G0285145, ddx6, DDB_G0292852, drkA, mlh3, alaS, DDB_G0278827, hspE-1, DDB_G0280227, spkA-2,
DDB_G0290621, iksA, kif12, abcA5, DDB_G0282895, bud32, psmC6, helD, rvb1, gdt9, pkgB, DDB_G0287839, DDB_G0269986, DDB_G0278845, samkA, smc3, roco7, DDB_G0282115, mkcE, DDB_G0287165, DDB_G0272758, irlF-2, abcC8, kif3, DDB_G0275509,
DDB_G0289473, mcm8, tcp1, mkcA, DDB_G0279831, DDB_G0292108, DDB_G0293012, splA, smc2, vatA, DDB_G0280377, DDB_G0281833, DDB_G0284981, mkcB, samkD, DDB_G0270444, ascc3, abcC7, DDB_G0284491, fhkD, lkb1, DDB_G0284251, irlC, ddx24, abcG2,
abcC5, irlA, DDB_G0289047, cct5, abcG15, malaS, msh5, tsuA, roco4, DDB_G0273611, cak1-1, scy2, DDB_G0278063, dyrk1, DDB_G0284661, DDB_G0269628, DDB_G0291350, atg1, DDB_G0284507, DDB_G0284955, maspS, roco8, abcG5, DDB_G0285205, DDB_G0286765,
ddx31, udkB, myoA, DDB_G0284171, DDB_G0268288, DDB_G0293548, thrS1, DDB_G0281521, cdcD, glnS, mcm3, DDB_G0285525, DDB_G0272282, rfc2, DDB_G0293674, myoC, ddj1, guaA, vwkA, rrpB, DDB_G0280717, abcG20, nsfA, nadsyn1, ifdA,
DDB_G0267492, hisS, DDB_G0276445, DDB_G0268334, rrpC, DDB_G0279107, DDB_G0271732, mcm9, abcC1, DDB_G0274007, DDB_G0285329, helF, DDB_G0280643, abcC12, fthS, DDB_G0287001, psmC4, glyS, fhkC, drkD, ddx18, DDB_G0274965, ddx56, DDB_G0269678, fnkE,
DDB_G0293292, cdc7, DDB_G0279183, gefX, cdk9-1, myoM, DDB_G0281925, DDB_G0267566, DDB_G0286219, DDB_G0275165, abcG19, DDB_G0285463, DDB_G0292234, ndrB, DDB_G0276407, tbck, galK, abcG4, msh3, DDB_G0269380, ndrC, top2mt, kif1, mileS, DDB_G0280347,
cdk9-2, ddx52, rad54b, abcA9, fhkE, DDB_G0273235, pakB, pex1, psmC5, udkD, abcG22, dhx9, mlysS, tagB, nek3, DDB_G0295679, pakA, helB2, DDB_G0292626, DDB_G0293958, DDB_G0275595, smc1, DDB_G0268156, clkA, abcG1,
DDB_G0279905, DDB_G0282759, DDB_G0278789, psmC1, abcC9, gdt8, ndrA

Genes annotated directly: enables, IEA; IBA (13):
- abcD1 (ABC transporter D family protein)
- abcD2 (ABC transporter D family protein)
- abcD3 (ABC transporter D family protein)
- abcE1 (4Fe-4S ferredoxin, iron-sulfur binding domain-containing protein)
- abcF2 (ABC transporter-related protein)
- atp1
- DDB_G0278493 (hypothetical protein)
- DDB_G0288593 (hypothetical protein)
- grp94 (heat shock protein Hsp90 family protein)
- hspD (heat shock protein Hsp90 family protein)
- lig4 (BRCT domain-containing protein)
- rnrA (ribonucleoside-diphosphate reductase)
- trap1 (heat shock protein Hsp90 family protein)

Genes annotated directly: enables, IEA; ISS (14):
mlh1 pakH-2 pakG DDB_G0278487 msh6 pms1 cdk11 myoI gshB msh2 mvk pakE pakH-1 pakF

Identifier: GO:0005524
Synonyms: Mg-ATP binding; MgATP binding
Parent terms: is a adenyl ribonucleotide binding; is a purine ribonucleoside triphosphate binding; is a anion binding
